# GOBP_REGULATION_OF_POSTSYNAPSE_ORGANIZATION

Organism: Homo sapiens
Source: MSigDB 2026.2.Hs, GO biological process

regulation of postsynapse organization

Members (144):
CYFIP2 ITSN1 LILRB2 NRP2 DTNBP1 CBLN1 RTN4 ABHD17C ABI3 HOMER1 SENP1 LRP8 LRRC4B SHANK3 NEDD9 SMAD3 MIR30B DACT1 RTN4R BAIAP2 NLGN1 CAPRIN2 ARHGAP22 CASKIN1 NEURL1
ARMCX5-GPRASP2 CRIPT SEMA3F LRRK2 GPRASP3 NCKIPSD PUM2 ABHD17B ZNF804A PDLIM5 GHRL WNT7A CDKL5 NGEF FAM107A FCGR2B LRRTM2 CDK5 PRNP GRIN2B CAMK2B TANC1 AKT1 LATS1 IQSEC2
SYNDIG1 ARHGEF15 WASL SEMA4C UBE2M PTK2B PTPRS EPHB2 CDC42 PTPN1 ARHGAP32 RAC1 NUMBL SLC30A1 CDH2 PPFIA2 GRID1 CDK5R1 LZTS1 LRFN4 STAU2 LRP4 DOCK10 IL1RAPL1 PSEN1
ABHD17A MARK1 CARMIL3 TRIM47 DOCK1 RAC3 UBE3B EPHA4 PTPRD ASIC1 EFNA1 INS APP VPS35 CAPRIN1 IL1RAP CFL1 EPHA7 RELN GHSR DBN1 ZDHHC15 PLPPR4 PPP1R9B LZTS3
MAPRE3 ARHGAP44 MAP1B SRCIN1 PAFAH1B1 ARF4 CUX2 SLC12A5 GNA13 GRM5 DVL1 CRMP1 GRID2 PRICKLE2 S1PR2 CPEB3 KIF1A RHOG SIPA1L1 HTR4 ADAM10 LRFN2 ASIC2 RPS6KA5 GRIN3A
NEDD8 PRICKLE1 APOE EEF2K ARC TANC2 LRFN1 FYN DOCK4 WNT5A ZMYND8 ABI2 SIGMAR1 NECTIN3 DISC1 ARHGAP33 DHX36 NAE1 ZDHHC8

Exact source: GO:0099175
